Transcription factor: ZNF683 (zinc finger protein 683)
Species: Homo sapiens
Database: ChEA3 tissue library, prostate
Content: genes co-expressed with the factor in samples of this tissue

Co-expressed genes (300):
KCNA3, ADORA3, GFI1, CCDC17, CIROZ, KCNA2, PTPN22, ANO7L1, DYNLT4, RBP7, ELOCP19, ARMH1, FAAHP1, TNFRSF8, GPR61, SMIM1, CD101, TFAP2E, C1orf162, TLCD4-RWDD3, TAL1, EXTL1, ZFP69, RHCE, SPATA1,
SLC1A7, XKR8, TNNI3K, RP5-1052I5.2, LCK, TMIGD3, RP11-58A11.2, CPLANE2, CD2, SVBP, TEKT2, ST6GALNAC3, C1QTNF12, RP4-635E18.9, LLNLF-173C4.2, RPS15AP10, RP11-767N6.2, BEND5, DDX11L9, PPM1J, SYT6, SPAG17, BMP8A, NPPA, CALML6,
RP11-490K7.4, TSSK3, PLPPR4, UBXN10, MDS2, LAPTM5, RSPO1, RP11-345P4.6, KIF17, CD58, ZNF691, DIRAS3, FAM167B, PYHIN1, FTH1P1, ZMYND12, ATXN7L2, CYB561D1, GIPC2, IL23R, COL24A1, SLC30A2, CORT, BEST4, PLA2G5,
GBP5, OXCT2, GPATCH3, FAM110D, MCOLN2, AKR7A3, KCNAB2, S1PR1, ERICH3, TBX15, FAM229A, FHL3, DCDC2B, CCDC163, CFAP276, GPX7, MMEL1, RP4-740C4.5, CTRC, RAB42, ZSCAN20, ZFP69B, SLC22A15, FOXO6, ANKRD13C-DT,
SLC25A34, PARS2, DISP3, AGMAT, TEX38, SHISAL2A, MASP2, AMIGO1, EFCAB7, BCL2L15, PLA2G2D, CD52, SLC66A1, FNDC5, PTGES3P1, EVA1B, WNT4, KTI12, FPGT-TNNI3K, RP11-244H3.4, HCRTR1, CASS4, ST3GAL3, TAFA3, PAFAH2,
RWDD3, SLC5A9, RP5-864K19.6, TEX46, MYCL, FCGR1BP, DENND2D, AKR7L, PPIEL, CA6, OR7A5, GJA9, LURAP1, ZBTB17, GFAP, SLC45A1, DRAM2, NECAP2, AP4B1, CZIB, GPR3, BDKRB1, CD160, ATG4C, SEPTIN14,
AUNIP, HES5, AMPD2, RUNX3, EPHX4, ZSWIM5, RP11-486B10.4, CHD5, UBL4B, VTCN1, C1orf50, FOXD2, CASP9, PERM1, TP73, THEMIS2, MKNK1, STXBP3, OSCP1, CD53, TMEM167B, CENPS-CORT, TAS1R3, MIIP, ANKRD35,
WRAP73, EXO5, CC2D1B, CFAP57, DIO1, CFAP299, MUTYH, STK40, AC008759.1, SLC35E2A, ZBTB48, AK5, INKA2, MTMR9LP, SYPL2, RP11-570L14.1, ANKRD65, C1orf159, ANKRD34A, CYP4Z1, LSM10, PANK4, IQCC, ZMYM6, KYAT3,
DMBX1, PADI2, RHBDL2, TRIM62, SNIP1, TRIM45, CCDC24, SCNN1D, NUDT17, ALPL, TOE1, ANKRD55, PHC2, ALX3, NADK, SPATA21, C1orf174, TMEM39B, TNFRSF1B, NAP1L4P1, DPYD, CSMD2, FRRS1, DFFB, IFNLR1,
RP11-460I13.6, HMGCL, IAPP, TMEM35B, SMIM12, BMP8B, HPCAL4, E2F2, HENMT1, NFYC, MED18, PHTF1, PRDM16, TSLIG1, FBXO6, RP11-4K3__A.3, AMY2B, CCDC28B, RP1-125I3.4, GABRD, PODNL1, AGO4, HTR1D, GMEB1, RP11-231P20.5,
ERMAP, PPP1R8P1, DDX11L1, C1orf52, GPR88, ZNF593, ADGRB2, RP4-730K3.3, GRIK3, CYP21A1P, HPDL, NDE1P2, MYBPC3, RPEP3, CIMAP2, SPOCD1, TRMT13, CAGE1, RP5-1155K23.4, RP11-335E14.1, AL445183.1, LDLRAD2, DYNLT5, TTC22, RP11-241F15.10,
RP4-641G12.3, DLGAP3, NOC2LP2, C1orf216, PIGV, PAX4, WDR47, PITHD1, OR6K1P, RP1-39G22.4, SYF2, KANK4, A3GALT2, FPGT, IGSF21, MOB3C, MTF1, ZDHHC18, MPL, TMEM234, RP3-476K8.4, FTH1P22, RP4-803A2.2, MTF2, RNF220
